# Apoptosis Mus musculus WP1254

Organism: Mus musculus
Source: Enrichr library WikiPathways 2016
Set type: genes taking part in a curated pathway
Resource: http://www.wikipathways.org/index.php/Download_Pathways

Genes (79):
- Bnip3l (BCL2/adenovirus E1B interacting protein 3-like)
- Bok (BCL2-related ovarian killer)
- TNFRSF10A
- Dffa (DNA fragmentation factor, alpha subunit)
- Tnfsf10 (tumor necrosis factor (ligand) superfamily, member 10)
- Traf1 (TNF receptor-associated factor 1)
- Bid (BH3 interacting domain death agonist)
- Hells (helicase, lymphoid specific)
- Tnfrsf25 (tumor necrosis factor receptor superfamily, member 25)
- Trp53 (transformation related protein 53)
- Pik3r1 (phosphoinositide-3-kinase regulatory subunit 1)
- Birc2 (baculoviral IAP repeat-containing 2)
- Irf6 (interferon regulatory factor 6)
- Diablo (diablo, IAP-binding mitochondrial protein)
- Nfkbie (nuclear factor of kappa light polypeptide gene enhancer in B cells inhibitor, epsilon)
- Cycs (cytochrome c, somatic)
- Bad (BCL2-associated agonist of cell death)
- TP63
- Tnfrsf1b (tumor necrosis factor receptor superfamily, member 1b)
- Casp4 (caspase 4, apoptosis-related cysteine peptidase)
- Casp9 (caspase 9)
- Mdm2 (MDM2 proto-oncogene)
- Jun (Jun proto-oncogene, AP-1 transcription factor subunit)
- Tnfrsf21 (tumor necrosis factor receptor superfamily, member 21)
- Ripk1 (receptor (TNFRSF)-interacting serine-threonine kinase 1)
- Mcl1 (myeloid cell leukemia sequence 1)
- Trp73 (transformation related protein 73)
- Chuk (conserved helix-loop-helix ubiquitous kinase)
- Irf3 (interferon regulatory factor 3)
- Ikbkb (inhibitor of kappaB kinase beta)
- Bak1 (BCL2-antagonist/killer 1)
- Irf2 (interferon regulatory factor 2)
- Fadd (Fas associated via death domain)
- Mapk10 (mitogen-activated protein kinase 10)
- Prf1 (perforin 1 (pore forming protein))
- Bcl2 (B cell leukemia/lymphoma 2)
- Casp1 (caspase 1)
- Cflar (CASP8 and FADD-like apoptosis regulator)
- Nfkb1 (nuclear factor of kappa light polypeptide gene enhancer in B cells 1, p105)
- Fas (Fas cell surface death receptor)
- Fasl (Fas ligand)
- Irf7 (interferon regulatory factor 7)
- Bcl2l1 (BCL2-like 1)
- Igf1 (insulin-like growth factor 1)
- Bcl2l2 (BCL2-like 2)
- Dffb (DNA fragmentation factor, beta subunit)
- Casp8 (caspase 8)
- Irf1 (interferon regulatory factor 1)
- Cradd (CASP2 and RIPK1 domain containing adaptor with death domain)
- Nfkbib (nuclear factor of kappa light polypeptide gene enhancer in B cells inhibitor, beta)
- Map3k1 (mitogen-activated protein kinase kinase kinase 1)
- Irf5 (interferon regulatory factor 5)
- Igf2 (insulin-like growth factor 2)
- Rela (Rela proto-oncogene, NFKB subunit)
- Tnf (tumor necrosis factor)
- Bcl2l11 (BCL2 like 11)
- Birc5 (baculoviral IAP repeat-containing 5)
- Akt1 (Akt serine/threonine kinase 1)
- Cdkn2a (cyclin dependent kinase inhibitor 2A)
- Ikbkg (inhibitor of kappaB kinase gamma)
- Casp3 (caspase 3)
- Tradd (TNFRSF1A-associated via death domain)
- Lta (lymphotoxin A)
- Casp2 (caspase 2)
- Bax (BCL2-associated X protein)
- Tnfrsf1a (tumor necrosis factor receptor superfamily, member 1a)
- Myc (Myc proto-oncogene, bHLH transcription factor)
- Map2k4 (mitogen-activated protein kinase kinase 4)
- Nfkbia (nuclear factor of kappa light polypeptide gene enhancer in B cells inhibitor, alpha)
- Bbc3 (BCL2 binding component 3)
- Igf1r (insulin-like growth factor I receptor)
- Apaf1 (apoptotic peptidase activating factor 1)
- Casp6 (caspase 6)
- Traf2 (TNF receptor-associated factor 2)
- Traf3 (TNF receptor-associated factor 3)
- Casp7 (caspase 7)
- Irf4 (interferon regulatory factor 4)
- Birc3 (baculoviral IAP repeat-containing 3)
- Xiap (X-linked inhibitor of apoptosis)
